Organism: Mus musculus
Source: Enrichr library MGI Mammalian Phenotype Level 3
Set type: genes associated with a phenotype

Genes (1360):
Agt, Grm5, Prkg1, Adora1, Fez1, Avpr1b, Nrtn, Lpcat1, Jag1, Atp1a3, Bckdk, Plxnd1, Syt2, Bhlhe22, Nog, Ctnnb1, Epm2a, Synpo, Srrm4, Atf1, Arhgap1, Hras, Msx2, Plppr4, Drd3,
Szv1, Avil, Slc7a10, Cln3, Mapk7, Kcnj10, Ush2a, Tnfrsf19, Plrg1, Pdgfra, Ddo, Chrna2, Nlgn3, Pde6b, Plg, Mas1, Ppm1g, Grin2c, Ndel1, MIX, Rpe65, Ywhae, TMGC11, Prkar1b, Hnf4a,
El5, Eae32, Itga3, Gnao1, Ctf1, Gnaq, Drd4, Serpine2, Tsc2, Kcnq1, Alcw2, Loxhd1, Gucy2e, Chrm2, Pde6c, Olig2, Prx, Hdac4, Sphk1, Myo1c, Stxbp5, Dlx2, Myo6, Cntnap1, Tnr,
Marchf7, Rims1, Ybx1, El6, Arhgef9, Adra2a, Psap, Rp1l1, Hrh3, Prl, Lmx1b, Tulp3, Adgrg1, Neu1, Fosb, Rab3gap1, Surf1, Usf2, Celsr1, Scn1b, Top2b, shmy, Sstr2, NUR33, Sh3kbp1,
Ehmt2, Grin1, Cdk5rap2, Casp9, Espn, TMGC42, Myrf, Nalcn, Shc1, Edaradd, Col1a1, Slc6a11, Nlgn1, Slc18a3, Bdnf, Dpml, Pitx3, M154ASP, Foxg1, Ercc6, Parp10, Cdkn2c, Drd1, Eif2ak3, Npy2r,
Dync1h1, Prkcd, Spast, Rarb, Slc24a2, Casp1, Phl1, Adamts4, Hspg2, Slitrk6, Mrgprd, Zfp385a, RGSC73, Cacna1d, Scg5, Grm6, Nrxn1, Aars1, Scn5a, Klk8, Ube2k, Napepld, Fgf21, Uchl3, C1qa,
Drd2, Ntsr2, Celf4, Scn2b, Gabra3, Camk4, G3bp1, Trpc3, Fabp7, Hrh2, Gdi1, gnd, Chrna10, Mobp, Ifnb1, Sst, Dmtf1, Lmna, Kalrn, Vim, Abl1, Slc29a1, Chrna9, Lamc1, Egr2,
Lhfpl5, Sct, Slc37a4, Nos3, Pcdh15, Asic1, Myo3a, Vac14, Gria3, wrmod1, Comt, E2f5, Inpp4a, Nedd4, Socs7, H2-D1, Chn1, Itgb8, Il10, Myo7a, Maob, Ccr2, Adgrl1, Hspa1b, Npc1,
Aire, Foxa2, Mfn2, Stx1b, Cx3cl1, Egr3, Cacna1c, Uchl1, Dnm1l, Prdt2, Tbx21, Polg, Mbp, Plxna2, Pdc, Spred1, Lhx6, Rgs14, Syngr1, Cd36, Mapk8ip2, Il6, Pou3f2, Ranbp2, Smn1,
Atcay, Grm2, Itga5, Zic2, Lhx5, Hcrt, Plat, Bloc1s6, Slc1a1, Mapk3, Efna5, Slc26a4, Add2, Csnk2b, Hif1a, Daglb, Pou3f1, Gstm1, Arc, Chrm4, Fgf7, Thrb, Crem, Doc2b, PSRT,
Gpr17, Szs5, Tmod2, Igf1, Ppp1r9a, Synj1, Plcb4, Ret, Maged1, Fbxo45, Hyou1, Vps54, Afg3l2, Slc7a8, Rpgrip1, Parp1, Slc1a2, Faim2, Ptpn9, Sephs1, Szs10, Tectb, Casp12, Bhlhe40, Szt2,
Col2a1, Eae44a, Syn3, Ccm2, Kif2a, Myo5a, Crebbp, Gjb1, Eae27, Eef1a2, Dgcr8, Zbtb18, Chrm5, Hap1, Nxf1, Gabrq, NM3, Itga6, Sncg, Nefh, Atoh1, Gria1, Npas4, Grm1, Alkbh1,
Egr1, Ptger1, Pick1, Itpka, Gan, Mir143, Cd300lf, Ccl2, Szv3, Elovl4, St8sia4, Aff2, Tub, Szs7, Per3, Atp2b2, Eno2, Mal, Neurod2, Gata2, Pink1, Pirt, D9Mgc47e, Dag1, Slc2a3,
Vegfa, Nefm, Ppargc1a, Hexa, Slc4a10, Vdac3, Lore4, Zdhhc8, Gal3st1, Kcnd2, Cstb, Slc9a1, Efnb2, Actl6b, Fev, Pax8, Hmox2, Slc6a1, cri, Chrna4, Foxc1, Rtn4r, Icam5, Pid2, Cspg5,
Slc12a5, Fgf12, Robo1, Camkk2, Erc2, Arcn1, Ccl3, Vdac1, Erbb3, Eae2b, Bis4, Cldn14, Tcrb, Ap3b1, Doc2a, Tmevd5, Slc19a2, Eae31, Cxcl10, Dbnl, Trpm8, Madd, Aldh5a1, Cpeb1, Lbr,
Chrne, Cask, Gjb6, Ppp1r1b, Pfdn5, Ighmbp2, Kcne1, Mitf, Shank1, Gjb2, Cd8a, Adora2a, Slc17a8, Mfrp, Erbb2, Phl2, Rela, Herc1, Slc6a6, Tal1, NUR37, Efhc1, Ank1, Eae7, Slc5a3,
Rnf128, Cacna2d1, Szv2, Sil1, Kif1a, Pafah1b1, Ercc8, Atg5, SIMS, Ptpn11, Parl, Akap10, Rho, Nrdc, Glra1, Eae11, Itgav, Itm2b, Cacnb2, Cx3cr1, Chm, Robo3, Cldn5, Gabra1, Map1b,
Mertk, Gng3, Ptprf, Gpx4, Atxn7, Sez6, Ntf5, Grin3a, Grik3, P2rx3, Ndrg1, Six1, Adgra2, Igh-J, Fermt3, Szs1, Pex13, Rab3a, Nlgn2, Cybb, Gad1, Esr1, Nfkb1, Stx1a, Fezf1,
Dscam, C1galt1, Edn1, Grid1, Homer2, Dlg2, Crmp1, Cd86, Mgat2, Agrn, Kmt2a, Kcnmb4, Gabra2, Ptpn4, Psen1, Otp, Sbf2, Grm4, Eif4ebp2, Nell2, Csf1, Ppt1, Clcn3, Jun, Cadm3,
Slc23a2, Rdx, Ctnnd2, Ptprs, awg, Ifngr1, Arx, Gabrg2, Tpp1, Pten, Dlg4, St8sia1, Dscaml1, Lingo1, Fzd4, Ache, Creb1, Mfn1, Olfm1, Gna11, Trpa1, Rtn4, Pla2g4a, Tef, Camk2a,
Dcx, Chrng, Grid2ip, Emx2, Gjc3, Szs6, Gnb1l, Atp7b, Fasl, Dgkb, Chat, Smpd1, Reln, Th, Eps8, Htr7, St8sia2, Plod3, Cxcr2, Kcna4, Col13a1, Grik4, Cckar, Itsn1, Eppiq2,
Nrp2, Cp, Stim1, Fbxl20, Stat3, Galc, Dclk1, Dact1, Map3k12, Itpr1, Abcd2, Tecta, Pomc, Dner, Fbxo2, Gngt1, Slc6a5, Adam22, Chrna5, NMF161, Fos, Arsa, Cacna2d2, Scn9a, Agtpbp1,
Lrp8, Glrx3, Hax1, Pax6, Calb2, Pura, Nid1, Asic3, Esr2, Cdkn2d, Usp14, Cosz1, Kcnab2, Cd81, Entpd1, Nr1h2, Cdkn1b, TMGC61, TMGC40, Adcy1, Chrd, Fgf8, Atf7, Nkx6-2, Ireb2,
Kif1b, Mpv17, Nhlh1, Sicd1, Fxr2, Ap3d1, Plcl1, Gabbr1, Chst10, Glb1, Trpc5, Magoh, Notch3, Gnpat, Slc12a7, Neurod6, Tnfrsf1b, Dnm1, Sptbn2, Trp53bp2, Gabra4, Rbl2, Iqsec1, Fli1, Foxc2,
Ptger2, Wasf1, Barhl1, Large1, Glra3, Prop1, Ctnna2, Syk, Taar1, Tfap2a, Sstr1, Gja1, Rbp3, Slitrk5, Clic5, Per1, Bid, SZT1, Trpc2, NMF391, Vgf, Chrm1, Hapln2, Wnk1, Srr,
Ank3, Gnat1, Itgb1, Ubb, Myf5, Ptprz1, Cacng8, Gsn, Kcnq2, Tas1r1, Cd200, Syt5, Il4, Cav1, Psmg1, Otos, Mcoln3, Mecp2, Utrn, Nos1, Atrn, Nfasc, Kcnma1, Sptbn4, AI848100,
Mchr1, Ptprq, Htr1a, Slc2a1, Ptprd, Cacna1h, Ptpro, Dnajc6, Nefl, Tfam, Slc4a3, Dclk2, Tmevd9, Dagla, Nde1, Hbegf, Bsn, Grin2a, Eif2ak4, Prf1, Npas1, Tmevd7, stu, Cbfb, JPL,
Gata3, Pou4f3, Rnf103, Sytl4, Hsf1, Cd40lg, Sim1, Gsx1, Ddb1, Pbx3, Prkab1, Gfra2, Cacnb4, Cdk5r1, Dock3, Gigyf2, C3ar1, Sox1, Abcc4, Shh, Gdnf, Bis1, Atp8b1, Fzd2, Vav2,
Slc6a4, Unc13c, Slc9a6, Prkcq, Ctsc, Mir206, Ntsr1, Cit, Bsnd, Tymp, Egln3, Col4a1, Il6st, Mbd1, Nrxn2, Idua, Ccdc85c, Sox2, Magel2, Nrcam, Tas1r2, Bbc3, Ntrk1, Syngap1, Fmr1,
Trim3, Kcna1, Unc5c, Kl, Apoe, Isl1, Mtmr2, Polb, Klc1, Lama4, INAD, Kcnk9, Scyl1, NMF88, Dgke, Gad2, Dffa, Oxt, Slc1a3, Atxn1, Ahi1, Gnptab, Gria2, Tal2, Ndufs4,
Nr2f6, Trp73, Aff1, Ppp2r5d, Caly, Lore1, C1galt1c1, Proc, Slc17a5, Eae19, Hcn2, Itprip, Acp2, Ugt8a, Tbx1, Npy, Anxa7, Gpr37, Mgrn1, Cisd2, Prkcg, Stim2, Kcna5, Dpysl4, Hsf2,
Ltn1, Aplp2, Ptgs2, Fyn, Tcf12, Atox1, Ppp3r1, Ryr3, Spi1, Camk2b, Myh10, Hspa4, Ung, Scn11a, Alpl, Unc13b, Eppiq1, Dao, Prokr2, Numb, Fzr1, NMF31, Cntf, Celsr3, Hld,
Npc2, Runx3, S1pr4, Gpx1, Prdt4, Igf1r, Cacna1g, Scarb2, Oprd1, Pfn2, Atp1a2, Slc6a2, Kcnj6, B4galnt1, Arpp21, Cadps2, Aga, Exq1, Trio, Elnv, Mir145a, Eae39, Ush1c, NMF419, Tor1a,
Slc6a9, Lrp5, Rora, Slc12a6, Fig4, Fktn, Ptafr, Pip5k1c, Wwox, Il1rapl1, Kcnq3, Efna3, Ophn1, Ky, Thra, Tyrobp, Qki, Ass1, Scn2a, Ckmt1, Lamb2, Hmx2, Grk1, Pdyn, Mapk8ip1,
Gabrb2, Usp18, S1pr2, Snph, Tulp1, Nr4a3, Pis1, Macf1, Maoa, Gtf2ird1, Cacna1e, Phox2b, Ndn, Kras, Hcrtr1, Gabrr1, Cyp19a1, Etv1, NUR18, Fgfr1, NMF63, S1pr5, Prom1, Nrg1, Gpsm1,
Dvl1, Nova2, Mog, L1cam, Lynx1, Bag6, Tmevd8, Orai1, Cacnb3, Ina, Chd7, Tmbim6, Foxp2, Cnga2, Gfi1, Gars1, Syt1, Bace1, Gabra5, Abcb1a, Lpin1, Tmevd6, Aifm1, F2rl1, Raver1,
Slc1a6, Dbx1, ASPB, App, Trim2, Tfpi, Szs12, Kcnk2, Aqp4, Tek, Ksr1, Zfp24, Naip1, Eae30, Cln6, Lgi1, Clcn7, Grik2, Snca, Lpar1, Szs11, Lin7a, Sh2d3c, Casp3, Kcnn2,
Grk5, Trpv1, Arsb, Fgf14, Npas2, Scn1a, Cd3e, Man2b1, Vav3, G6pc1, Dlgap3, Dlx6os1, Mapt, Nr3c2, Cldn9, Chrna3, Ctsd, Calb1, Ndp, Htr2c, Bak1, Med1, Grin2b, Slc26a5, Scn8a,
Pde6a, Ffar4, Gk, Unc5a, Htra2, Aipl1, Chrnb1, Ramp2, Dhcr7, Usf1, Bax, cod, Clcn2, Sox10, Plcb1, Sgce, Ube4b, Ascl1, Erbin, Cnga3, Dctn1, Pts, Plp1, Fasn, Fas, Lrrk2,
Gnai1, Fgf22, Nup155, Rgs2, Grm7, Pspn, Adarb1, Cds2, Clcn1, Ccr7, Braf, Hdac2, Fzd9, Gabbr2, Snap25, Tuba1a, Pitpna, Gnb5, Mafg, Msr1, Grxcr1, Tgfb2, Grid2, Slc17a6, Gng7,
Prnp, Slc4a7, Map6, Tyro3, Adra1d, Mafb, Hprt1, Baiap2, Pnpla6, Il18, Rai1, Avpr1a, Pcnt, Nf1, Chuk, Dlx1, Mmp12, Ap3m2, Chrna7, Timp2, Lama2, Basp1, Dab1, Mib1, Plec,
Pros1, Mapk8ip3, Tlr4, Tgfb1, Als2, Cdkn1a, Pak3, Atn1, Ryr2, Stambp, Cosz2, Otx1, Hoxa3, Cdh8, Gba1, Cplx1, P2rx4, Kit, Bmi1, Park7, Gcdh, Kcnq4, Slc18a2, Hdac8, Gjd2,
Kcnc1, Fga, Naglu, Neurod1, Tyl, Helt, Ncam1, Asic2, Birc6, Xrcc2, Htr4, Slc8a3, Arnt2, Cdh23, Szs2, El3, Llgl1, Pclo, Ush1g, Kcnj9, Sod2, Por, Dst, Ncdn, Sh3bp2,
Axl, Slitrk1, Lypd1, Gabpa, Ppp1r9b, Eae14, Limk1, Tomt, Scn10a, Cplx2, Plaur, Vamp2, Vcp, Cntn2, Nrgn, Htt, Tdp1, Thbd, Nppc, Cnp, Mpz, Vwf, Perp, Cbln1, Neto1, Dgkd,
Whrn, Mapk10, Slc6a3, Kcnab1, Gabrb3, Lmnb2, Dnajc5, Ate1, Slc13a1, Bcan, Gclm, Atp8a2, Abca1, Kcna2, Sv2a, Hgs, Tlr2, Grik1, Fth1, TMGC62, Cend1, Sema3f, pogo, Adam10, Apaf1,
Ednrb, Cckbr, Epha4, Chrm3, Vsx2, Cacna1b, Kcnh3, Nos2, Pou4f2, Eomes, Fkrp, Ptprc, Syn1, Cst3, Calca, Stat1, Neurog2, mneu, Lig4, Cosz3, Serpinc1, Pdpk1, Cdkn2a, Unc13a, NMF118,
Hmx3, Cngb1, Kif5a, Gfra3, Gpnmb, Lgi4, Col4a2, Fxn, Cmah, Tbce, Szs9, Atm, Ncan, S100a10, Mmp2, Adcy8, hug, Ebf2, Agtr2, Ptn, Ttpa, Efnb3, Chrnb2, Pah, Homer1,
Mmp3, Prlh, Cry1, Clip2, Gjc2, Ffar1, uns, Slc8a2, Kcnk5, Nrp1, Slc32a1, Wld, Otof, Tmie, Pis2, Drd5, Folh1, Adra1b, Pdgfrb, Akap5, Cntn5, Casp2, Ppard, Hexb, Itga7,
Rorb, Ucp2, Adcyap1r1, Gphn, Apba1, Nfe2l2, Hpn, Rap1a, Il1b, Pyy, Atp1b2, Sv2b, Caprin1, Cln8, Fshr, Ptpre, Pex7, Dlg3, Szs13, Dapk1, Dbh, Cirsr, Tas1r3, Prkacb, Ncstn,
Itgam, Prss12, Ppif, Psmc1, Amph, Phyh, Glra2, Prlr, Stxbp1, Emx1, Crocc, Cycs, Canx, Slc17a7, Nr3c1, Slc2a4, Chst3, Nova1, Slc5a7, Prkn, Ppp1r1a, Mapk9, B3gat1, Septin5, Disc1,
Thy1, Adgrv1, Grik5, Lgr4, Apod, Pdgfb, Aspa, Syn2, Kcnip3, Gsk3b, Ntrk2, Sh3tc2, Mdk, Abca4, Stmn1, Cacna1a, Hpca, Hrk, Mmp9, Gnrh1, D9Mgc46e, Rasgrf1, Fbln1, Cast, Cldn11, Wasf2,
Kcnk3, Ctsb, Impa1, Vdr, Tph2, Astn1, Eae20, Dbp, Pmp22, Gfra1, Vldlr, NUR8, B3gnt2, Erbb4, Hspe1-rs1, Slc25a12, Nr4a2, Oprl1, Chrnb4, Pcmt1, El4, Htr1f, Lgals3, Cngb3, Pla2g6,
Agrp, Pask, Fgfr2, Grip1, Crx, Snta1, Kcnc2, Ddit3, Nbea, Jph3, Gria4, Runx1, Nck1, Olig3, Ngfr, Abcd1, Fbxw7, Stoml3, Tacr1, F3, Msi1, Atg7, Cnr1, Bcl2l1, Stk39,
Plxnc1, Oprm1, Tnfrsf1a, Akt3, Tlx3, Pak4, Szs8, Sod1, Sumf1, Ccr10, Lepr, F11, Dnajc3, Prkaa2, Ercc2, Tnc, Clock, Gabrd, Cacng2, Elavl4, Spg7, Gfap, Ap3b2, Ncf1, Ppt2,
Cd247, Musk, Kcnj11, Ankrd17, Mir96, Ube3a, Mrtfa

Gene list: MP0003633 abnormal nervous system
